TG(20:4(8Z,11Z,14Z,17Z)/22:0/22:6(4Z,7Z,10Z,13Z,16Z,19Z))
Homo sapiens, Harmonizome dataset HMDB Metabolites of Enzymes

Link: http://www.hmdb.ca/metabolites/HMDB55564
Set type: metabolite
Association: protein-metabolite associations by manual literature curation
Measurement: association by literature curation

Genes (34):
- PNLIP (pancreatic lipase)
- APOA5 (apolipoprotein A5)
- DGAT2 (diacylglycerol O-acyltransferase 2)
- CETP (cholesteryl ester transfer protein)
- MOGAT1 (monoacylglycerol O-acyltransferase 1)
- MTTP (microsomal triglyceride transfer protein)
- PNLIPRP2 (pancreatic lipase related protein 2 (gene/pseudogene))
- P4HB (prolyl 4-hydroxylase subunit beta)
- LIPE (lipase E, hormone sensitive type)
- SLC27A1 (solute carrier family 27 member 1)
- PNPLA4 (patatin like domain 4, phospholipase and triacylglycerol lipase)
- CD36 (CD36 molecule (CD36 blood group))
- MGLL (monoglyceride lipase)
- CES1 (carboxylesterase 1)
- MOGAT3 (monoacylglycerol O-acyltransferase 3)
- APOB (apolipoprotein B)
- DGAT1 (diacylglycerol O-acyltransferase 1)
- PNLIPRP1 (pancreatic lipase related protein 1)
- APOE (apolipoprotein E)
- LIPF (lipase F, gastric type)
- CPT1A (carnitine palmitoyltransferase 1A)
- CPT1B (carnitine palmitoyltransferase 1B)
- LIPC (lipase C, hepatic type)
- PNPLA3 (patatin like domain 3, 1-acylglycerol-3-phosphate O-acyltransferase)
- PLB1 (phospholipase B1)
- LPL (lipoprotein lipase)
- CPT2 (carnitine palmitoyltransferase 2)
- MOGAT2 (monoacylglycerol O-acyltransferase 2)
- APOA4 (apolipoprotein A4)
- LIPA (lipase A, lysosomal acid type)
- APOA1 (apolipoprotein A1)
- CEL (carboxyl ester lipase)
- APOC3 (apolipoprotein C3)
- LIPG (lipase G, endothelial type)
